Organism: Homo sapiens
Source: HGNC gene groups

Members (2):
- GNA13 (G protein subunit alpha 13)
- GNA12 (G protein subunit alpha 12)

Gene group: G protein subunits alpha, group 12/13
This family consists of the alpha-12 group of G proteins, which includes both alpha-12 group of G proteins and alpha-13 group of G proteins. G alpha-12 and G alpha-13 are ubiquitously expressed and can induce many cellular responses, including phospholipase C-epsilon activation, phospholipase D activation, cytoskeletal change, oncogenic response, apoptosis, MAP kinase activation and Na/H-exchange activation
Identifier: HGNC group 1429
Parent terms: subgroup of G protein subunits alpha (GNA)
